microRNA set: PLEKHO2
Species: Homo sapiens
Database: miEAA, miRTarBase mature

microRNAs (17):
- hsa-miR-106b-5p
- hsa-miR-1236-3p
- hsa-miR-17-5p
- hsa-miR-20a-5p
- hsa-miR-20b-5p
- hsa-miR-30a-5p
- hsa-miR-30b-5p
- hsa-miR-30c-5p
- hsa-miR-30d-5p
- hsa-miR-30e-5p
- hsa-miR-3926
- hsa-miR-4732-3p
- hsa-miR-519d-3p
- hsa-miR-548s
- hsa-miR-6515-3p
- hsa-miR-6732-3p
- hsa-miR-93-5p
